Organism: Mus musculus
Source: Mouse Genome Informatics, Mammalian Phenotype annotations of single-gene genotypes
Further genes annotated only to more specific terms: 1303

Genes whose perturbation gives this phenotype (49):
- T (brachyury, T-box transcription factor T): T/T
- Prkcq (protein kinase C, theta): Prkcq<tm1Litt>/Prkcq<tm1Litt> PMID:15084656
- Aldh1a2 (aldehyde dehydrogenase family 1, subfamily A2): Aldh1a2<grim>/Aldh1a2<grim> PMID:21305688
- Otx2 (orthodenticle homeobox 2): Otx2<tm1Sia>/Otx2<tm4Sia> PMID:11820816
- Elavl4 (ELAV like RNA binding protein 4): Elavl4<tm1Okn>/Elavl4<tm1Okn> PMID:15764704
- Foxi3 (forkhead box I3): Foxi3<tm1.2Akg>/Foxi3<tm1.2Akg> PMID:26550799
- Mdm4 (MDM4 regulator of p53): Mdm4<Gt(VICTR20)7Lex>/Mdm4<Gt(VICTR20)7Lex> PMID:12101245
- pal: pal/pal PMID:21305688
- Dyrk1a (dual-specificity tyrosine phosphorylation regulated kinase 1a): Dyrk1a<tm1Mla>/Dyrk1a<tm1Mla> PMID:12192061
- Tmem231 (transmembrane protein 231): Tmem231<Gt(OST335874)Lex>/Tmem231<Gt(OST335874)Lex> PMID:22179047
- Pacc1 (proton activated chloride channel 1): pac/pac PMID:21305688
- Nrp2 (neuropilin 2): Nrp2<tm1Mkl>/Nrp2<tm1Mkl> PMID:18434520
- Notch1 (notch 1): Notch1<sot>/Notch1<sot> PMID:21305688
- Amn (amnionless): Amn<amn>/Amn<amn> PMID:8660894
- Kif2a (kinesin family member 2A): Kif2a<tm1Noh>/Kif2a<tm1Noh> PMID:12887924
- B9d1 (B9 protein domain 1): B9d1<tm1d(EUCOMM)Wtsi>/B9d1<tm1d(EUCOMM)Wtsi> PMID:22179047
- Cnr1 (cannabinoid receptor 1): Cnr1<tm1.1Ltz>/Cnr1<tm1.1Ltz> PMID:21050275
- Chd8 (chromodomain helicase DNA binding protein 8): Chd8<tm2.1Kei>/Chd8<+> PMID:27602517
- Ascl1 (achaete-scute family bHLH transcription factor 1): Ascl1<tm1.1(cre/ERT2)Jejo>/Ascl1<tm1.1(cre/ERT2)Jejo>
- Tulp3 (TUB like protein 3): Tulp3<hhkr>/Tulp3<hhkr> PMID:19223390
- Kdr (kinase insert domain protein receptor): Kdr<orv>/Kdr<orv> PMID:21305688
- Sema3f (sema domain, immunoglobulin domain (Ig), short basic domain, secreted, (semaphorin) 3F): Sema3f<tm1Atai>/Sema3f<tm1Atai> PMID:18434520
- Nr4a2 (nuclear receptor subfamily 4, group A, member 2): Nr4a2<tm1Tpe>/Nr4a2<tm1Tpe> PMID:9092472
- Ift88 (intraflagellar transport 88): Ift88<cbbs>/Ift88<cbbs> PMID:19036983; Ift88<cbbs>/Ift88<tm1.1Bky> PMID:19036983
- arco: arco/arco PMID:21305688
- Nup133 (nucleoporin 133): Nup133<mermaid>/Nup133<mermaid> PMID:18539113
- Egln3 (egl-9 family hypoxia-inducible factor 3): Egln3<tm1Pjr>/Egln3<tm1Pjr> PMID:18332118
- Foxa2 (forkhead box A2): Foxa2<tm1Dnl>/Foxa2<tm1Dnl> PMID:8069910
- Pak4 (p21 (RAC1) activated kinase 4): Pak4<tm1Amin>/Pak4<tm1Amin> PMID:14517283
- Foxc1 (forkhead box C1): Foxc1<ch>/Foxc1<ch> PMID:5500588
- Trim37 (tripartite motif-containing 37): mul/mul PMID:21305688
- Mir592 (microRNA 592): Mir592<em1Jzhan>/Mir592<em1Jzhan> PMID:35365601
- Wls (wntless WNT ligand secretion mediator): Wls<em1Jgg>/Wls<em1Jgg> PMID:34587386; Wls<em2Jgg>/Wls<em2Jgg> PMID:34587386
- Arhgap11a (Rho GTPase activating protein 11A): Arhgap11a<em2(ARHGAP11B)Wbh>/Arhgap11a<+> PMID:33938018
- Csmd3 (CUB and Sushi multiple domains 3): Csmd3<em1Yawa>/Csmd3<em1Yawa> PMID:35245678
- Sox11 (SRY (sex determining region Y)-box 11): Sox11<tm1Weg>/Sox11<tm1Weg> PMID:20147379
- Arhgap35 (Rho GTPase activating protein 35): Arhgap35<tm2Jset>/Arhgap35<tm2Jset>
- Rnf19a (ring finger protein 19A): Rnf19a<Gt(OST244733)Lex>/Rnf19a<Gt(OST244733)Lex> PMID:26553645
- Cnn3 (calponin 3, acidic): Cnn3<tm1.2Hjum>/Cnn3<tm1.2Hjum> PMID:26046660
- Jarid2 (jumonji and AT-rich interaction domain containing 2): Jarid2<jumonji>/Jarid2<jumonji> PMID:7758946; Jarid2<Gt(pGT1.8geo)6Pgr>/Jarid2<Gt(pGT1.8geo)6Pgr> PMID:9626493
- Qki (quaking, KH domain containing RNA binding): Qki<qk-k2>/Qki<qk-k2> PMID:3410318
- Zic2 (zinc finger protein of the cerebellum 2): Zic2<tm1Jaru>/Zic2<tm1Jaru> PMID:10677508
- Med23 (mediator complex subunit 23): Med23<snouty>/Med23<snouty> PMID:21305688; Med23<tm1Berk>/Med23<tm1Berk> PMID:19417216
- Nrn1 (neuritin 1): Nrn1<tm1.2Ndiv>/Nrn1<tm1.2Ndiv> PMID:22190461
- Gja1 (gap junction protein, alpha 1): Gja1<tm1.1Gfi>/Gja1<tm1.1Gfi> PMID:16624854
- Phgdh (3-phosphoglycerate dehydrogenase): Phgdh<tm1.1Shfu>/Phgdh<tm1.1Shfu> PMID:14645240
- Ift54 (intraflagellar transport 54): Traf3ip1<Gt(RRJ005)Byg>/Traf3ip1<Gt(RRJ005)Byg> PMID:21945076
- Ttbk2 (tau tubulin kinase 2): Ttbk2<tm1Dral>/Ttbk2<tm1Dral> PMID:30532139; Ttbk2<bby>/Ttbk2<tm1a(EUCOMM)Hmgu> PMID:30532139; Ttbk2<tm1Dral>/Ttbk2<tm1a(EUCOMM)Hmgu> PMID:30532139
- Adgrg6 (adhesion G protein-coupled receptor G6): Adgrg6<em1Jlp>/Adgrg6<em1Jlp> PMID:34767447

Phenotype: abnormal nervous system development
impaired or altered growth of the components of the nervous system
Identifier: MP:0003861
Parent terms: is a abnormal nervous system morphology
Child terms with annotated genes: abnormal brain development (678); exencephaly (255); anencephaly (26); abnormal neural tube morphology (606); abnormal vestibulocochlear ganglion morphology (18); abnormal embryonic/fetal subventricular zone morphology (40); abnormal CNS synapse formation (36); abnormal neural plate morphology (28); abnormal neuron differentiation (293); abnormal neuronal stem cell morphology (5); abnormal axon radial sorting (5)
